# G54612UD

Organism: Homo sapiens
Source: Enrichr library GlyGen Glycosylated Proteins 2022
Set type: proteins carrying a glycan
Resource: https://www.glygen.org/

Genes (21):
BGN, C4A, C4B, CFB, CGA, CHRDL2, CLU, CSN1S1, FLRT3, FN1, GLG1, HP, KLK3, LHB, LTF, PIGR, PSAP, PTGDS, THBS1, TNC, UMOD
